# PD139703

Organism: Homo sapiens
Source: Probes & Drugs

Targets (4):
- F13A1 (coagulation factor XIII A chain): covalent; biochemical pActivity 6.52
- TGM1 (transglutaminase 1): biochemical pActivity 5.39
- TGM2 (transglutaminase 2): covalent; biochemical pActivity 6.44; cellular pActivity 6.44
- TGM3 (transglutaminase 3): covalent
